synovial sarcoma
Homo sapiens, DisGeNET, curated associations

UMLS: C0039101
Class: Neoplastic Process

Associated genes (6):
- SSX1 (SSX family member 1): score 0.70; CTD, ORPHANET; 2 papers
- SSX2 (SSX family member 2): score 0.70; CTD, ORPHANET; 1 papers
- SS18 (SS18 subunit of BAF chromatin remodeling complex): score 0.60; CTD, ORPHANET; 2 papers
- BCL2 (BCL2 apoptosis regulator): score 0.40; CTD; 1 papers
- VIM (vimentin): score 0.32; CTD; 1 papers
- SHCBP1 (SHC binding and spindle associated 1): score 0.32; CTD; 1 papers
